Organism: Saccharomyces cerevisiae
Source: YeastEnrichr library Cellular Component AutoRIF
Set type: genes linked to the term through PubMed papers that mention both

Genes (199):
CDC13, MSH6, NBP35, HSH155, CHK1, HTB2, DBF4, CDC7, NOP56, CDC4, SPO13, KAP123, TOR1, TAP42, LUC7, LPP1, RLM1, GLN3, AEP1, CHD1, SKP1, NSR1, STE24, SEC63, REC8,
ITC1, HHF2, PRS2, RAD51, SWD1, SSB2, MCM3, NOB1, NAB3, PAH1, TIM9, FUN30, CSM1, NUP192, NVJ1, SMC3, TIM10, PDR5, RTG2, SKT5, DST1, SPO11, TPK1, VPS21, SPN1,
IPL1, HHT1, NUF2, CDC28, HTA2, BRE1, YRA1, VPS30, MKS1, DPB3, RRP6, SPT16, ATG8, RIM15, HIR2, GLC7, EXO1, CDC5, DOT1, SET1, LST8, PDR3, CSE4, GCN4, YPT7,
NUP157, YPT52, AIM44, DBP3, MPS3, DGK1, SIR3, RPN4, ATG18, NUM1, SOM1, SIR2, RIO1, ULP2, HTA1, SNQ2, SSL2, RIM101, CDC42, PRE10, RRM3, SGF29, CHS7, SPT6, PSH1,
ASF1, VPS75, PDR1, ATG2, SPP1, HOG1, ALA1, HHT2, CRM1, NUP1, POP6, BMH1, HSP31, PRS5, CTT1, ICP55, UBI4, MEC1, RPL24A, CDC48, PRS1, CSE1, DOT6, YDR365W-B, INO1,
BFA1, ULP1, NOG1, SSD1, SCH9, TEL1, DNL4, HSP30, SEN1, RPP1, ATG39, SPT15, RIO2, YOR1, CRZ1, RTG1, SSN3, PRC1, MEX67, NPR1, YAP1, NIS1, MSN4, MAF1, SFP1,
HTB1, DPP1, CHO2, SGO1, YPT53, NAM8, RTG3, SPO7, RAD53, ATG9, DNM1, RIM8, HEK2, HTZ1, LRP1, HHF1, ACT1, SPT2, MSH2, CHS3, TIM13, FOB1, SAS2, POB3, PIF1,
ESC1, RAD61, NBA1, YHC1, PNO1, TIM8, FUS3, SIR4, RNT1, SEC13, JHD2, TOR2, GCN5, MSN2, RAD52, CMD1, YKU70, SNF1, CDC6, DPB4, TOD6, MIG1, UBP8, DYN1

Gene list: nucleus
